# epithelium development (GO:0060429)

Organism: Drosophila melanogaster
Source: FlyEnrichr library GO Biological Process GeneRIF Predicted zscore
Set type: genes predicted for the term from their co-expression with genes already linked to it

Genes (127):
18w, ab, Act5C, AGO1, Ance, ara, B-H1, B-H2, beta-Spec, bou, bowl, br, Cad96Ca, Cad99C, CBP, ci, Cirl, crb, CtBP, dac, Dad, dally, DCP2, Delta, Dlish,
Dll, dlp, dpp, drl, ds, Dys, ec, EcR, ed, Egfr, elB, emc, en, Eph, esn, ewg, exd, eya, eyg, Fas3, fj, fng, fra, ft, fw,
fz, fz2, Gfat1, Gli, grh, grn, gukh, hbs, heph, hh, hid, Hsp27, hth, ihog, Inx2, Inx3, jing, kkv, klar, knk, kug, lbl, Lrt, magu, mav,
mew, mid, mirr, mth, N, nkd, noc, Nrg, Nrx-IV, numb, ogre, Pcf11, pk, PKD, PlexB, pon, Psi, Ptp10D, pyd, qsm, rn, robo2, rols, rst, salm,
salr, sano, sas, sd, sdk, Sema2b, Ser, shf, shg, sinu, sn, so, stan, Sxl, tara, TBPH, tkv, tnc, Toll-7, Tollo, trn, uif, vari, vg, wg,
wnd, Wnt5
